GO term: DNA-binding transcription activator activity
Species: Rattus norvegicus
Database: Gene Ontology annotations
Description: A DNA-binding transcription factor activity that activates or increases transcription of specific gene sets.
Identifier: GO:0001216
Parent terms: is a DNA-binding transcription factor activity
Child terms with annotated genes: DNA-binding transcription activator activity, RNA polymerase II-specific (491)
Aspect: molecular function
Further genes annotated only to more specific terms: 474
Evidence codes: IDA direct assay; IEA electronic annotation; ISO sequence orthology; ISS sequence or structural similarity

Genes annotated directly (7):
- E2f1 (E2F transcription factor 1): enables, ISS; IEA; ISO
- Myod1 (myogenic differentiation 1): enables, ISS; ISO
- Myog (myogenin): enables, ISS; ISO
- Sox10 (SRY-box transcription factor 10): enables, IDA PMID:26525805; IEA
- Sox8 (SRY-box transcription factor 8): enables, IEA
- Sox9 (SRY-box transcription factor 9): enables, IEA
- Tbx6 (T-box transcription factor 6): enables, ISS; IEA; ISO

Genes annotated directly: enables, IEA; ISO (9):
- Ppara (peroxisome proliferator activated receptor alpha)
- Spi1 (Spi-1 proto-oncogene)
- Gata4 (GATA binding protein 4)
- Bnc1 (basonuclin zinc finger protein 1)
- Irf3 (interferon regulatory factor 3)
- Hsf5 (heat shock transcription factor 5)
- Hdac5 (histone deacetylase 5)
- Zfp341 (zinc finger protein 341)
- Nr5a1 (nuclear receptor subfamily 5, group A, member 1)

Genes annotated directly: enables, ISO (13):
E2f5, Foxc2, Grhl2, Hdac4, Hif1a, Macc1, Men1, Mlxipl, Nkx2-5, Nme2, Nr4a3, Runx2, Zfp418
